Set: ENDOCYTIC REGULATION VIA UBIQUITINATION 1
Species: Homo sapiens
Database: Enrichr library CM4AI U2OS Protein Localization Assemblies
Set type: subunits of a protein complex or assembly
Resource: https://cm4ai.org/

Genes (25):
ITCH, RNF216, TAX1BP1, LAPTM4A, NEDD4, USP25, RABGEF1, CUEDC1, CLTC, ZNF114, TRIM11, TOLLIP, MB21D2, TOM1, RABEP1, ANKRD13D, CLTA, STXBP4, URGCP, EPN1, TANK, WWP1, CLTCL1, RABEP2, LDAF1
